Organism: Canis lupus familiaris
Source: Gene Ontology annotations
Aspect: biological process
Evidence codes: IEA electronic annotation

Genes annotated directly (1):
- THEMIS (thymocyte selection associated): involved in, IEA

Further genes annotated to more specific terms (12):
A0A8I3Q4C9 BATF CD3D CD3E CD3G CTSV IL6 LY9 MTOR TBX21 TOX ZAP70

GO term: positive T cell selection
The process of sparing immature T cells which react with self-MHC protein complexes with low affinity levels from apoptotic death.
Identifier: GO:0043368
Synonyms: positive T lymphocyte selection; positive T-cell selection; positive T-lymphocyte selection
Parent terms: is a T cell selection
Child terms with annotated genes: CD4-positive or CD8-positive, alpha-beta T cell lineage commitment (8); positive thymic T cell selection (4)
